Organism: Homo sapiens
Source: TFLink, small- and large-scale evidence (part 4 of 5)

Targets, continued:
PHLDA2, PHLDA3, PHLDB1, PHLDB2, PHLDB3, PHLPP1, PHOSPHO1, PHOSPHO2, PHPT1, PHRF1, PHTF1, PHTF2, PHYH, PHYHD1, PHYHIP, PHYHIPL, PHYKPL, PI16, PI3, PI4K2A, PI4K2B, PI4KA, PI4KB, PIANP, PIAS1,
PIAS2, PIAS3, PIAS4, PIBF1, PICALM, PICK1, PIDD1, PIERCE1, PIERCE2, PIEZO1, PIEZO2, PIF1, PIGA, PIGB, PIGBOS1, PIGC, PIGF, PIGG, PIGH, PIGK, PIGL, PIGM, PIGN, PIGO, PIGP,
PIGQ, PIGS, PIGT, PIGU, PIGV, PIGW, PIGX, PIGY, PIGZ, PIH1D1, PIH1D2, PIK3AP1, PIK3C2A, PIK3C2B, PIK3C3, PIK3CA, PIK3CB, PIK3CD, PIK3CG, PIK3IP1, PIK3R1, PIK3R2, PIK3R3, PIK3R4, PIK3R5,
PIK3R6, PIKFYVE, PILRA, PIM1, PIM2, PIM3, PIMREG, PIN1, PIN4, PINK1, PINLYP, PINX1, PIP4K2A, PIP4K2B, PIP4K2C, PIP4P1, PIP4P2, PIP5K1A, PIP5K1B, PIP5K1C, PIP5KL1, PIPOX, PISD, PITHD1, PITPNA,
PITPNB, PITPNC1, PITPNM1, PITPNM2, PITPNM3, PITRM1, PITX1, PITX2, PITX3, PIWIL1, PIWIL2, PIWIL4, PJA1, PJA2, PJVK, PKD1, PKD1L2, PKD1L3, PKD2, PKDCC, PKDREJ, PKHD1, PKHD1L1, PKIA, PKIB,
PKIG, PKLR, PKM, PKMYT1, PKN1, PKN2, PKN3, PKNOX1, PKNOX2, PKP1, PKP2, PKP3, PKP4, PLA1A, PLA2G12A, PLA2G15, PLA2G2A, PLA2G2C, PLA2G2F, PLA2G4B, PLA2G4C, PLA2G4D, PLA2G4E, PLA2G4F, PLA2G6,
PLA2R1, PLAA, PLAAT1, PLAAT2, PLAAT4, PLAAT5, PLAC8, PLAC9, PLAG1, PLAGL1, PLAGL2, PLAT, PLAU, PLAUR, PLB1, PLBD1, PLBD2, PLCB1, PLCB2, PLCB3, PLCB4, PLCD1, PLCD3, PLCG1, PLCG2,
PLCH1, PLCH2, PLCL1, PLCL2, PLCXD1, PLCXD2, PLD1, PLD2, PLD3, PLD4, PLD6, PLEC, PLEK, PLEK2, PLEKHA1, PLEKHA2, PLEKHA3, PLEKHA4, PLEKHA5, PLEKHA6, PLEKHA7, PLEKHA8, PLEKHB1, PLEKHB2, PLEKHD1,
PLEKHF1, PLEKHF2, PLEKHG1, PLEKHG2, PLEKHG3, PLEKHG4, PLEKHG4B, PLEKHG5, PLEKHG6, PLEKHH1, PLEKHH2, PLEKHH3, PLEKHJ1, PLEKHM1, PLEKHM2, PLEKHM3, PLEKHN1, PLEKHO1, PLEKHO2, PLG, PLGRKT, PLIN1, PLIN3, PLIN4, PLIN5,
PLK1, PLK2, PLK3, PLK4, PLK5, PLLP, PLOD1, PLOD2, PLOD3, PLP2, PLPBP, PLPP1, PLPP2, PLPP3, PLPP4, PLPP5, PLPP6, PLPP7, PLPPR1, PLPPR2, PLPPR3, PLRG1, PLS1, PLS3, PLSCR1,
PLSCR2, PLSCR3, PLSCR4, PLTP, PLVAP, PLXDC1, PLXDC2, PLXNA2, PLXNA3, PLXNB1, PLXNB2, PLXNB3, PLXNC1, PLXND1, PM20D1, PM20D2, PMAIP1, PMEL, PMEPA1, PMF1, PMFBP1, PML, PMM1, PMM2, PMP22,
PMPCA, PMPCB, PMS1, PMS2, PMVK, PNCK, PNISR, PNKD, PNKP, PNMA1, PNMA2, PNMA8B, PNMA8C, PNMT, PNN, PNO1, PNP, PNPLA1, PNPLA2, PNPLA3, PNPLA4, PNPLA5, PNPLA6, PNPLA7, PNPLA8,
PNPO, PNPT1, PNRC1, PNRC2, POC1A, POC1B, POC1B-GALNT4, POC5, PODNL1, PODXL, PODXL2, POF1B, POFUT1, POFUT2, POFUT3, POFUT4, POGK, POGLUT1, POGLUT2, POGLUT3, POGZ, POLA1, POLA2, POLB, POLD1,
POLD2, POLD3, POLD4, POLDIP2, POLDIP3, POLE, POLE2, POLE3, POLE4, POLG, POLG2, POLH, POLI, POLK, POLL, POLM, POLN, POLQ, POLR1A, POLR1B, POLR1C, POLR1D, POLR1E, POLR1F, POLR1G,
POLR1H, POLR2A, POLR2B, POLR2C, POLR2D, POLR2E, POLR2F, POLR2G, POLR2H, POLR2I, POLR2J, POLR2J2, POLR2J3, POLR2K, POLR2L, POLR2M, POLR3A, POLR3B, POLR3C, POLR3D, POLR3E, POLR3F, POLR3G, POLR3GL, POLR3H,
POLR3K, POLRMT, POM121, POM121C, POM121L12, POM121L2, POMC, POMGNT1, POMGNT2, POMK, POMP, POMT1, POMT2, PON1, PON2, PON3, POP1, POP4, POP5, POP7, POPDC1, POPDC3, POR, PORCN, POT1,
POTEF, POU2AF1, POU2AF3, POU2F1, POU2F2, POU2F3, POU3F1, POU3F2, POU3F3, POU4F1, POU4F2, POU4F3, POU5F1, POU5F1B, POU6F1, POU6F2, PPA1, PPA2, PPAN, PPARA, PPARD, PPARG, PPARGC1A, PPARGC1B, PPAT,
PPCDC, PPCS, PPDPF, PPEF1, PPFIA1, PPFIA3, PPFIA4, PPFIBP1, PPFIBP2, PPHLN1, PPIA, PPIB, PPIC, PPID, PPIE, PPIF, PPIG, PPIH, PPIL1, PPIL2, PPIL3, PPIL4, PPIL6, PPIP5K2, PPL,
PPM1A, PPM1B, PPM1D, PPM1E, PPM1F, PPM1G, PPM1H, PPM1J, PPM1K, PPM1L, PPM1M, PPM1N, PPME1, PPOX, PPP1CA, PPP1CB, PPP1CC, PPP1R10, PPP1R11, PPP1R12A, PPP1R12B, PPP1R12C, PPP1R13B, PPP1R13L, PPP1R14A,
PPP1R14B, PPP1R14C, PPP1R15A, PPP1R15B, PPP1R16A, PPP1R16B, PPP1R18, PPP1R1B, PPP1R1C, PPP1R2, PPP1R21, PPP1R26, PPP1R35, PPP1R37, PPP1R3B, PPP1R3C, PPP1R3D, PPP1R3E, PPP1R3F, PPP1R3G, PPP1R42, PPP1R7, PPP1R8, PPP1R9A, PPP1R9B,
PPP2CA, PPP2CB, PPP2R1A, PPP2R1B, PPP2R2A, PPP2R2C, PPP2R2D, PPP2R3A, PPP2R3B, PPP2R3C, PPP2R5A, PPP2R5B, PPP2R5C, PPP2R5D, PPP2R5E, PPP3CA, PPP3CB, PPP3CC, PPP3R1, PPP4C, PPP4R1, PPP4R2, PPP4R3A, PPP4R3B, PPP4R4,
PPP5C, PPP5D1P, PPP6C, PPP6R1, PPP6R2, PPP6R3, PPRC1, PPT1, PPT2, PPTC7, PPWD1, PQBP1, PRAC1, PRAC2, PRADC1, PRAF2, PRAG1, PRAM1, PRAME, PRAP1, PRC1, PRCC, PRCD, PRCP, PRDM1,
PRDM10, PRDM11, PRDM12, PRDM13, PRDM14, PRDM15, PRDM16, PRDM2, PRDM4, PRDM5, PRDM8, PRDM9, PRDX1, PRDX2, PRDX3, PRDX4, PRDX5, PRDX6, PREB, PRELID1, PRELID2, PRELID3A, PRELID3B, PREP, PREPL,
PREX1, PREX2, PRF1, PRG2, PRH1, PRICKLE1, PRICKLE2, PRICKLE3, PRICKLE4, PRIM1, PRIM2, PRIMA1, PRIMPOL, PRKAA1, PRKAB1, PRKAB2, PRKACA, PRKACB, PRKAG1, PRKAG2, PRKAR1A, PRKAR1B, PRKAR2A, PRKAR2B, PRKCA,
PRKCB, PRKCD, PRKCE, PRKCG, PRKCH, PRKCI, PRKCQ, PRKCSH, PRKCZ, PRKD1, PRKD2, PRKD3, PRKDC, PRKN, PRKRA, PRKRIP1, PRKX, PRLHR, PRLR, PRMT1, PRMT2, PRMT2IP, PRMT3, PRMT5, PRMT6,
PRMT7, PRMT9, PRND, PRNP, PRNT, PROC, PROCA1, PROCR, PRODH2, PROKR1, PROKR2, PROM2, PROP1, PRORP, PROS1, PROSER1, PROSER2, PROSER3, PROX1, PROZ, PRP4K, PRPF18, PRPF19, PRPF3, PRPF31,
PRPF38A, PRPF38B, PRPF39, PRPF4, PRPF40A, PRPF40B, PRPF6, PRPF8, PRPS1, PRPS1L1, PRPS2, PRPSAP1, PRPSAP2, PRR11, PRR12, PRR13, PRR14, PRR14L, PRR15, PRR15L, PRR16, PRR18, PRR19, PRR25, PRR27,
PRR29, PRR3, PRR34, PRR35, PRR36, PRR4, PRR5, PRR5-ARHGAP8, PRR5L, PRR7, PRR9, PRRC1, PRRC2A, PRRC2B, PRRC2C, PRRG1, PRRG2, PRRG4, PRRT1, PRRT1B, PRRT2, PRRT3, PRRT4, PRRX2, PRSS12,
PRSS16, PRSS21, PRSS22, PRSS23, PRSS27, PRSS3, PRSS35, PRSS36, PRSS41, PRSS46P, PRSS48, PRSS50, PRSS51, PRSS56, PRTFDC1, PRTG, PRTN3, PRUNE1, PRUNE2, PRX, PRXL2A, PRXL2B, PRXL2C, PSAP, PSAT1,
PSCA, PSD, PSD2, PSD3, PSD4, PSEN1, PSEN2, PSENEN, PSIP1, PSKH1, PSKH2, PSMA1, PSMA2, PSMA3, PSMA4, PSMA5, PSMA6, PSMA7, PSMA8, PSMB1, PSMB10, PSMB2, PSMB3, PSMB4, PSMB5,
PSMB6, PSMB7, PSMB8, PSMB9, PSMC1, PSMC2, PSMC3, PSMC3IP, PSMC4, PSMC5, PSMC6, PSMD1, PSMD10, PSMD11, PSMD12, PSMD13, PSMD14, PSMD2, PSMD3, PSMD4, PSMD5, PSMD6, PSMD7, PSMD8, PSMD9,
PSME1, PSME2, PSME3, PSME3IP1, PSME4, PSMF1, PSMG1, PSMG2, PSMG3, PSMG4, PSORS1C1, PSPC1, PSPH, PSRC1, PSTK, PSTPIP1, PSTPIP2, PTAFR, PTAR1, PTBP1, PTBP2, PTBP3, PTCD1, PTCD2, PTCD3,
PTCH1, PTCRA, PTDSS1, PTDSS2, PTEN, PTER, PTF1A, PTGDR2, PTGDS, PTGER1, PTGER2, PTGER4, PTGES2, PTGES3, PTGES3L, PTGFRN, PTGR1, PTGR2, PTGR3, PTGS2, PTH1R, PTH2R, PTHLH, PTK2, PTK2B,
PTK6, PTK7, PTMA, PTMS, PTN, PTOV1, PTP4A1, PTP4A2, PTP4A3, PTPA, PTPDC1, PTPMT1, PTPN1, PTPN11, PTPN12, PTPN13, PTPN14, PTPN18, PTPN2, PTPN21, PTPN22, PTPN23, PTPN3, PTPN4, PTPN6,
PTPN7, PTPN9, PTPRA, PTPRB, PTPRC, PTPRE, PTPRF, PTPRG, PTPRH, PTPRJ, PTPRK, PTPRM, PTPRN, PTPRN2, PTPRS, PTPRU, PTPRZ1, PTRH1, PTRH2, PTRHD1, PTS, PTTG1, PTTG1IP, PUDP, PUF60,
PUM1, PUM2, PUM3, PURA, PURB, PURG, PUS1, PUS10, PUS3, PUS7, PUS7L, PUSL1, PVALEF, PVR, PWP1, PWP2, PWWP2A, PWWP2B, PWWP3A, PXDC1, PXDN, PXK, PXMP2, PXMP4, PXN,
PXT1, PXYLP1, PYCARD, PYCR1, PYCR2, PYCR3, PYGB, PYGL, PYGO1, PYGO2, PYHIN1, PYM1, PYROXD1, PYROXD2, PYURF, PYY, QARS1, QDPR, QKI, QNG1, QPCT, QPCTL, QRFP, QRICH1, QRSL1,
QSER1, QSOX1, QTGAL, QTMAN, QTRT1, QTRT2, R3HCC1, R3HCC1L, R3HDM1, R3HDM2, R3HDM4, RAB10, RAB11A, RAB11B, RAB11FIP1, RAB11FIP2, RAB11FIP3, RAB11FIP5, RAB12, RAB13, RAB14, RAB15, RAB17, RAB18, RAB19,
RAB1A, RAB1B, RAB20, RAB21, RAB22A, RAB23, RAB24, RAB25, RAB26, RAB27A, RAB27B, RAB28, RAB29, RAB2A, RAB2B, RAB30, RAB31, RAB32, RAB33B, RAB34, RAB35, RAB37, RAB39A, RAB39B, RAB3A,
RAB3C, RAB3D, RAB3GAP1, RAB3GAP2, RAB3IL1, RAB3IP, RAB40B, RAB40C, RAB42, RAB43, RAB44, RAB4A, RAB4B, RAB5A, RAB5B, RAB5C, RAB5IF, RAB6A, RAB6B, RAB7A, RAB8A, RAB8B, RAB9A, RABAC1, RABEP1,
RABEP2, RABEPK, RABGAP1, RABGAP1L, RABGEF1, RABGGTA, RABGGTB, RABIF, RABL2A, RABL2B, RABL3, RABL6, RAC1, RAC2, RAC3, RACGAP1, RACK1, RAD1, RAD17, RAD18, RAD21, RAD21L1, RAD23A, RAD23B, RAD50,
RAD51, RAD51AP1, RAD51AP2, RAD51B, RAD51C, RAD51D, RAD52, RAD54B, RAD54L, RAD54L2, RAD9A, RAD9B, RADIL, RADX, RAE1, RAET1E, RAET1G, RAF1, RAG1, RAG2, RAI1, RAI14, RALA, RALB, RALBP1,
RALGAPA1, RALGAPA2, RALGAPB, RALGDS, RALGPS1, RALGPS2, RALY, RAMAC, RAMP1, RAN, RANBP1, RANBP10, RANBP17, RANBP2, RANBP3, RANBP3L, RANBP6, RANBP9, RANGAP1, RANGRF, RAP1A, RAP1B, RAP1GAP, RAP1GAP2, RAP1GDS1,
RAP2A, RAP2B, RAP2C, RAPGEF1, RAPGEF2, RAPGEF3, RAPGEF4, RAPGEF5, RAPGEF6, RAPGEFL1, RAPH1, RARA, RARG, RARS1, RARS2, RASA1, RASA2, RASA3, RASAL1, RASAL2, RASAL3, RASD1, RASD2, RASEF, RASGEF1A,
RASGEF1B, RASGEF1C, RASGRF1, RASGRF2, RASGRP1, RASGRP2, RASGRP3, RASGRP4, RASIP1, RASL10A, RASL10B, RASL11A, RASL12, RASSF1, RASSF10, RASSF2, RASSF3, RASSF4, RASSF5, RASSF6, RASSF7, RASSF8, RASSF9, RAVER1, RAVER2,
RAX2, RB1, RB1CC1, RBAK, RBAK-RBAKDN, RBBP4, RBBP5, RBBP6, RBBP7, RBBP8, RBBP8NL, RBBP9, RBCK1, RBFA, RBFOX1, RBFOX2, RBFOX3, RBIS, RBKS, RBL1, RBL2, RBM10, RBM11, RBM12, RBM12B,
RBM14, RBM15, RBM15B, RBM17, RBM18, RBM19, RBM20, RBM22, RBM23, RBM24, RBM25, RBM26, RBM27, RBM28, RBM3, RBM33, RBM34, RBM38, RBM39, RBM4, RBM41, RBM42, RBM43, RBM45, RBM47,
RBM48, RBM4B, RBM5, RBM6, RBM7, RBM8A, RBMS1, RBMS2, RBMX, RBMX2, RBMXL1, RBP1, RBP4, RBP5, RBP7, RBPJ, RBPJL, RBPMS, RBPMS2, RBSN, RBX1, RC3H1, RC3H2, RCAN1, RCAN3,
RCBTB1, RCBTB2, RCC1, RCC1L, RCC2, RCCD1, RCE1, RCHY1, RCL1, RCN1, RCN2, RCOR1, RCOR2, RCOR3, RCSD1, RD3L, RDH10, RDH11, RDH13, RDH14, RDH16, RDH5, RDM1, RDX, REC114,
RECK, RECQL, RECQL4, RECQL5, REDIC1, REEP2, REEP3, REEP4, REEP5, REEP6, REG1A, REG1B, REG4, REL, RELA, RELB, RELCH, RELL1, RELL2, RELN, RELT, RENBP, REPIN1, REPS1, REPS2,
RER1, RERE, RERG, RERGL, RESF1, RESP18, REST, RET, RETN, RETNLB, RETREG1, RETREG2, RETREG3, RETSAT, REV1, REV3L, REX1BD, REXO1, REXO2, REXO4, REXO5, RFC1, RFC2, RFC3, RFC4,
RFC5, RFESD, RFFL, RFK, RFLNA, RFNG, RFPL2, RFPL4B, RFT1, RFTN1, RFWD3, RFX1, RFX2, RFX3, RFX5, RFX6, RFX7, RFX8, RFXANK, RFXAP, RGCC, RGL1, RGL2, RGL3, RGL4,
RGMB, RGN, RGP1, RGPD8, RGS1, RGS10, RGS11, RGS12, RGS14, RGS16, RGS17, RGS18, RGS19, RGS2, RGS20, RGS3, RGS4, RGS5, RGS6, RGS7, RGS9, RGS9BP, RHAG, RHBDD1, RHBDD2,
RHBDD3, RHBDF1, RHBDF2, RHBDL1, RHBDL2, RHBDL3, RHBG, RHCE, RHCG, RHEB, RHEBL1, RHEX, RHNO1, RHOA, RHOB, RHOBTB2, RHOBTB3, RHOC, RHOD, RHOF, RHOG, RHOH, RHOJ, RHOQ, RHOT1,
RHOT2, RHPN1, RHPN2, RIBC1, RIBC2, RIC1, RIC3, RIC8A, RIC8B, RICTOR, RIDA, RIF1, RIGI, RILP, RILPL1, RILPL2, RIMBP2, RIMKLA, RIMKLB, RIMOC1, RIMS2, RIMS4, RIN1, RIN2, RIN3,
RING1, RINL, RINT1, RIOK1, RIOK2, RIOK3, RIOX1, RIPK1, RIPK2, RIPK3, RIPK4, RIPOR1, RIPOR2, RIPOR3, RIPPLY3, RIT1, RITA1, RLF, RLIG1, RLIM, RLN3, RMC1, RMDN1, RMDN2, RMDN3,
RMI1, RMI2, RMND1, RMND5A, RMND5B, RMP64, RNASE11, RNASE4, RNASE6, RNASE7, RNASE8, RNASEH1, RNASEH2A, RNASEH2B, RNASEH2C, RNASEK, RNASEK-C17orf49, RNASEL, RNASET2, RND1, RND2, RND3, RNF10, RNF103, RNF11,
RNF111, RNF113A, RNF114, RNF115, RNF121, RNF122, RNF123, RNF125, RNF126, RNF128, RNF13, RNF130, RNF135, RNF138, RNF139, RNF14, RNF141, RNF144A, RNF144B, RNF145, RNF146, RNF148, RNF149, RNF150, RNF151,
RNF157, RNF166, RNF167, RNF168, RNF169, RNF170, RNF180, RNF181, RNF183, RNF185, RNF186, RNF187, RNF19A, RNF19B, RNF2, RNF20, RNF207, RNF208, RNF212, RNF212B, RNF213, RNF214, RNF215, RNF216, RNF217,
RNF220, RNF222, RNF223, RNF224, RNF225, RNF227, RNF24, RNF25, RNF26, RNF31, RNF32, RNF34, RNF38, RNF39, RNF4, RNF40, RNF41, RNF43, RNF44, RNF5, RNF6, RNF7, RNF8, RNFT1, RNFT2,
RNGTT, RNH1, RNLS, RNMT, RNPC3, RNPEP, RNPEPL1, RNPS1, RO60, ROBO1, ROBO3, ROBO4, ROCK1, ROCK2, ROGDI, ROM1, ROMO1, ROPN1B, ROPN1L, ROR1, ROR2, RORA, RORB, RORC, ROS1,
RP1, RP2, RP9, RPA1, RPA2, RPA3, RPAIN, RPAP1, RPAP2, RPAP3, RPE, RPEL1, RPF1, RPF2, RPGR, RPGRIP1, RPGRIP1L, RPH3A, RPH3AL, RPIA, RPL10, RPL10A, RPL11, RPL12, RPL13,
RPL13A, RPL14, RPL15, RPL17, RPL17-C18orf32, RPL18, RPL18A, RPL19, RPL21, RPL22, RPL22L1, RPL23, RPL23A, RPL24, RPL26, RPL26L1, RPL27, RPL27A, RPL28, RPL29, RPL3, RPL30, RPL31, RPL32, RPL34,
RPL35, RPL35A, RPL36, RPL36A, RPL36A-HNRNPH2, RPL36AL, RPL37, RPL37A, RPL38, RPL39, RPL39L, RPL3L, RPL4, RPL41, RPL5, RPL6, RPL7, RPL7A, RPL7L1, RPL8, RPL9, RPLP0, RPLP1, RPLP2, RPN1,
RPN2, RPP14, RPP21, RPP25, RPP25L, RPP30, RPP38, RPP40, RPRD1A, RPRD1B, RPRD2, RPRM, RPRML, RPS10, RPS10-NUDT3, RPS11, RPS12, RPS13, RPS14, RPS15, RPS15A, RPS16, RPS17, RPS18, RPS19,
RPS19BP1, RPS2, RPS20, RPS21, RPS23, RPS24, RPS25, RPS26, RPS27, RPS27A, RPS27L, RPS28, RPS29, RPS3, RPS3A, RPS4X, RPS4Y1, RPS5, RPS6, RPS6KA1, RPS6KA2, RPS6KA3, RPS6KA4, RPS6KA5, RPS6KA6,
RPS6KB1, RPS6KB2, RPS6KC1, RPS6KL1, RPS7, RPS8, RPS9, RPSA, RPTOR, RPUSD1, RPUSD2, RPUSD3, RPUSD4, RRAGA, RRAGB, RRAGC, RRAGD, RRAS, RRAS2, RRBP1, RREB1, RRM1, RRM2, RRM2B, RRN3,
RRP1, RRP12, RRP15, RRP1B, RRP36, RRP7A, RRP8, RRP9, RRS1, RS1, RSAD1, RSAD2, RSBN1, RSBN1L, RSF1, RSL1D1, RSL24D1, RSPH1, RSPH14, RSPH3, RSPH4A, RSPH6A, RSPO1, RSPO2, RSPRY1,
RSRC1, RSRC2, RSRP1, RSU1, RTBDN, RTCA, RTCB, RTEL1, RTEL1-TNFRSF6B, RTF1, RTF2, RTKN, RTKN2, RTL1, RTL10, RTL5, RTL6, RTL8A, RTL8B, RTL8C, RTN1, RTN2, RTN3, RTN4, RTN4IP1,
RTN4R, RTN4RL1, RTN4RL2, RTRAF, RTTN, RUBCN, RUBCNL, RUFY1, RUFY2, RUFY3, RUFY4, RUMY1, RUMY2, RUNDC1, RUNDC3A, RUNDC3B, RUNX1, RUNX1T1, RUNX2, RUNX3, RUSC1, RUSC2, RUSF1, RUVBL1, RUVBL2,
RWDD1, RWDD2A, RWDD2B, RWDD3, RWDD4, RXFP1, RXFP3, RXFP4, RXRA, RXRB, RXYLT1, RYBP, RYK, RYR1, RYR2, RYR3, S100A1, S100A10, S100A11, S100A12, S100A13, S100A14, S100A16, S100A2, S100A3,
S100A4, S100A5, S100A6, S100A9, S100B, S100P, S100PBP, S100Z, S1PR1, S1PR2, S1PR3, S1PR4, S1PR5, SAA4, SAAL1, SAC3D1, SACK1A, SACK1B, SACK1D, SACK1E, SACK1F, SACK1G, SACK1H, SACM1L, SACS,
SAE1, SAFB, SAFB2, SAG, SAGE1, SALL1, SALL2, SALL3, SALL4, SAMD10, SAMD11, SAMD12, SAMD13, SAMD14, SAMD15, SAMD3, SAMD4A, SAMD4B, SAMD5, SAMD8, SAMD9, SAMD9L, SAMHD1, SAMM50, SAMSN1,
SAMTOR, SANBR, SAP130, SAP18, SAP25, SAP30, SAP30BP, SAP30L, SAPCD1, SAPCD2, SAR1A, SAR1B, SARAF, SARDH, SARM1, SARNP, SARS1, SARS2, SART1, SART3, SASH1, SASH3, SASS6, SAT1, SAT2,
SATB1, SATB2, SAV1, SAXO1, SAXO2, SAXO4, SAXO5, SAXO6, SAYSD1, SBDS, SBF1, SBF2, SBK1, SBK2, SBK3, SBNO1, SBNO2, SBSN, SBSPON, SC5D, SCAF1, SCAF11, SCAF4, SCAF8, SCAI,
SCAMP1, SCAMP2, SCAMP3, SCAMP4, SCAMP5, SCAND1, SCAND3, SCAP, SCAPER, SCARA3, SCARA5, SCARB1, SCARB2, SCARF1, SCARF2, SCCPDH, SCD, SCD5, SCFD1, SCFD2, SCG2, SCG3, SCG5, SCGB1C2, SCGB2A1,
SCGB2B2, SCGB3A1, SCGN, SCHIP1, SCIMP, SCLT1, SCLY, SCMH1, SCML1, SCML4, SCN1A, SCN1B, SCN2A, SCN2B, SCN3A, SCN3B, SCN4A, SCN4B, SCN5A, SCN7A, SCN8A, SCN9A, SCNM1, SCNN1A, SCNN1B,
SCNN1D, SCNN1G, SCO1, SCO2, SCOC, SCP2, SCPEP1, SCRIB, SCRN2, SCRN3, SCRT1, SCTR, SCUBE1, SCUBE2, SCUBE3, SCX, SCYGR1, SCYL1, SCYL2, SCYL3, SDAD1, SDC1, SDC2, SDC3, SDC4,
SDCBP, SDCBP2, SDCCAG8, SDE2, SDF2, SDF2L1, SDF4, SDHA, SDHAF1, SDHAF2, SDHAF3, SDHAF4, SDHB, SDHC, SDHD, SDK1, SDK2, SDR39U1, SDR42E1, SDSL, SEBOX, SEC11A, SEC11C, SEC13, SEC14L1,
SEC14L2, SEC14L3, SEC14L4, SEC14L5, SEC16A, SEC16B, SEC22A, SEC22B, SEC22C, SEC23A, SEC23B, SEC23IP, SEC24A, SEC24B, SEC24C, SEC24D, SEC31A, SEC31B, SEC61A1, SEC61A2, SEC61B, SEC61G, SEC62, SEC63, SECISBP2,
SECISBP2L, SECTM1, SEH1L, SEL1L, SEL1L2, SELENBP1, SELENOF, SELENOH, SELENOI, SELENOK, SELENOM, SELENON, SELENOO, SELENOP, SELENOS, SELENOT, SELENOV, SELENOW, SELL, SELPLG, SEM1, SEMA3A, SEMA3B, SEMA3C, SEMA3D,
SEMA3E, SEMA3F, SEMA3G, SEMA4A, SEMA4B, SEMA4C, SEMA4D, SEMA4F, SEMA4G, SEMA5A, SEMA5B, SEMA6A, SEMA6C, SEMA6D, SEMA7A, SEMG2, SENP1, SENP2, SENP3, SENP3-EIF4A1, SENP5, SENP6, SENP7, SENP8, SEPHS1,
SEPHS2, SEPSECS, SEPTIN1, SEPTIN10, SEPTIN11, SEPTIN12, SEPTIN2, SEPTIN5, SEPTIN6, SEPTIN7, SEPTIN8, SEPTIN9, SERAC1, SERBP1, SERF2, SERGEF, SERHL2, SERINC1, SERINC2, SERINC3, SERINC4, SERINC5, SERP1, SERP2, SERPINA1,
SERPINA10, SERPINA11, SERPINA12, SERPINA3, SERPINA5, SERPINA6, SERPINB1, SERPINB2, SERPINB4, SERPINB5, SERPINB6, SERPINB8, SERPINB9, SERPINC1, SERPIND1, SERPINE1, SERPINE2, SERPINF1, SERPINF2, SERPINH1, SERPINI1, SERTAD1, SERTAD2, SERTAD3, SESN1,
SESN2, SESN3, SESTD1, SET, SETBP1, SETD1A, SETD1B, SETD2, SETD3, SETD4, SETD5, SETD6, SETD7, SETD9, SETDB1, SETDB2, SETMAR, SETX, SEZ6, SEZ6L, SEZ6L2, SF1, SF3A1, SF3A2, SF3A3,
SF3B1, SF3B2, SF3B3, SF3B4, SF3B5, SF3B6, SFI1, SFMBT1, SFMBT2, SFN, SFPQ, SFR1, SFRP2, SFRP4, SFRP5, SFSWAP, SFT2D1, SFT2D2, SFT2D3, SFTA2, SFTA3, SFTPA2, SFTPC, SFXN1, SFXN2,
SFXN3, SFXN4, SFXN5, SGCA, SGCE, SGCZ, SGF29, SGIP1, SGK1, SGK2, SGK3, SGMS1, SGMS2, SGO1, SGO2, SGPL1, SGPP1, SGSH, SGSM1, SGSM2, SGSM3, SGTA, SGTB, SH2B1, SH2B2,
SH2B3, SH2D1A, SH2D1B, SH2D2A, SH2D3A, SH2D4B, SH2D5, SH2D6, SH2D7, SH3BGR, SH3BGRL, SH3BGRL2, SH3BGRL3, SH3BP1, SH3BP2, SH3BP4, SH3BP5, SH3BP5L, SH3D19, SH3GL1, SH3GL2, SH3GL3, SH3GLB1, SH3GLB2, SH3KBP1,
SH3PXD2A, SH3PXD2B, SH3RF1, SH3RF2, SH3RF3, SH3TC1, SH3TC2, SH3YL1, SHANK1, SHANK2, SHANK3, SHARPIN, SHB, SHBG, SHC1, SHC2, SHC3, SHC4, SHCBP1, SHE, SHF, SHFL, SHH, SHISA2, SHISA3,
SHISA4, SHISA5, SHISA6, SHISA7, SHISA8, SHISA9, SHISAL1, SHISAL2A, SHKBP1, SHLD1, SHLD2, SHLD3, SHMT1, SHMT2, SHOC1, SHOC2, SHOX, SHOX2, SHPK, SHPRH, SHQ1, SHROOM1, SHROOM3, SHROOM4, SHTN1,
SIAE, SIAH1, SIAH2, SIDT1, SIDT2, SIGIRR, SIGLEC10, SIGLEC14, SIGLEC15, SIGLEC5, SIGLEC6, SIGLEC7, SIGLEC8, SIGLEC9, SIGLECL1, SIGMAR1, SIK2, SIK3, SIKE1, SIL1, SIM2, SIN3A, SIN3B, SINHCAF, SIPA1,
SIPA1L1, SIPA1L3, SIRAL1, SIRAL2, SIRPB1, SIRPB2, SIRPD, SIRPG, SIRT1, SIRT2, SIRT3, SIRT4, SIRT5, SIRT6, SIRT7, SIT1, SIVA1, SIX2, SIX3, SIX4, SIX5, SIX6, SKA1, SKA2, SKA3,
SKAP1, SKAP2, SKI, SKIC2, SKIC3, SKIC8, SKIDA1, SKIL, SKOR2, SKP1, SKP2, SLA, SLA2, SLAIN1, SLAIN2, SLAMF1, SLAMF6, SLAMF7, SLAMF8, SLBP, SLC10A3, SLC10A4, SLC10A7, SLC11A1, SLC11A2,
SLC12A1, SLC12A2, SLC12A4, SLC12A5, SLC12A6, SLC12A7, SLC12A8, SLC12A9, SLC13A3, SLC13A5, SLC14A1, SLC14A2, SLC15A3, SLC15A4, SLC16A1, SLC16A10, SLC16A11, SLC16A13, SLC16A14, SLC16A2, SLC16A3, SLC16A4, SLC16A5, SLC16A6, SLC16A7,
SLC17A1, SLC17A2, SLC17A3, SLC17A4, SLC17A5, SLC17A6, SLC17A7, SLC17A9, SLC18A1, SLC18A2, SLC18B1, SLC19A1, SLC19A2, SLC19A3, SLC19A4P, SLC1A1, SLC1A4, SLC1A5, SLC20A1, SLC20A2, SLC22A11, SLC22A12, SLC22A13, SLC22A14, SLC22A15,
SLC22A17, SLC22A2, SLC22A23, SLC22A24, SLC22A25, SLC22A3, SLC22A31, SLC22A4, SLC22A5, SLC22A8, SLC22A9, SLC23A1, SLC23A2, SLC23A3, SLC24A1, SLC24A2, SLC24A3, SLC24A4, SLC25A1, SLC25A10, SLC25A11, SLC25A12, SLC25A13, SLC25A14, SLC25A15,
SLC25A16, SLC25A17, SLC25A18, SLC25A19, SLC25A20, SLC25A21, SLC25A22, SLC25A23, SLC25A24, SLC25A25, SLC25A26, SLC25A27, SLC25A28, SLC25A29, SLC25A3, SLC25A30, SLC25A32, SLC25A33, SLC25A34, SLC25A35, SLC25A36, SLC25A37, SLC25A38, SLC25A39, SLC25A4,
SLC25A40, SLC25A42, SLC25A44, SLC25A45, SLC25A46, SLC25A47, SLC25A48, SLC25A5, SLC25A51, SLC25A52, SLC25A53, SLC25A6, SLC26A1, SLC26A10P, SLC26A11, SLC26A2, SLC26A4, SLC26A5, SLC26A6, SLC27A1, SLC27A2, SLC27A3, SLC27A4, SLC27A5, SLC27A6,
SLC28A1, SLC29A1, SLC29A2, SLC29A3, SLC2A1, SLC2A10, SLC2A11, SLC2A12, SLC2A13, SLC2A14, SLC2A3, SLC2A4, SLC2A4RG, SLC2A5, SLC2A6, SLC2A7, SLC2A8, SLC2A9, SLC30A1, SLC30A10, SLC30A2, SLC30A3, SLC30A4, SLC30A5, SLC30A6,
SLC30A7, SLC30A9, SLC31A1, SLC31A2, SLC33A1, SLC33A2, SLC34A1, SLC34A2, SLC34A3, SLC35A1, SLC35A2, SLC35A3, SLC35A4, SLC35A5, SLC35B1, SLC35B2, SLC35B3, SLC35B4, SLC35C1, SLC35D1, SLC35D2, SLC35D3, SLC35D4, SLC35E1, SLC35E2A,
SLC35E2B, SLC35E3, SLC35E4, SLC35F1, SLC35F2, SLC35F3, SLC35F4, SLC35F5, SLC35F6, SLC35G1, SLC35G2, SLC35G6, SLC35H1, SLC36A1, SLC36A3, SLC36A4, SLC37A1, SLC37A2, SLC37A3, SLC38A1, SLC38A10, SLC38A11, SLC38A12, SLC38A2, SLC38A3,
SLC38A4, SLC38A5, SLC38A6, SLC38A7, SLC38A8, SLC38A9, SLC39A1, SLC39A10, SLC39A11, SLC39A13, SLC39A14, SLC39A3, SLC39A4, SLC39A5, SLC39A6, SLC39A7, SLC39A8, SLC39A9, SLC3A2, SLC40A1, SLC41A1, SLC41A2, SLC41A3, SLC43A1, SLC43A2,
SLC43A3, SLC44A1, SLC44A2, SLC44A3, SLC44A4, SLC45A2, SLC45A3, SLC45A4, SLC46A1, SLC46A2, SLC46A3, SLC47A1, SLC48A1, SLC49A3, SLC49A4, SLC4A10, SLC4A11, SLC4A1AP, SLC4A2, SLC4A3, SLC4A4, SLC4A5, SLC4A7, SLC4A8, SLC50A1,
SLC51A, SLC51B, SLC52A2, SLC52A3, SLC5A11, SLC5A2, SLC5A3, SLC5A5, SLC5A6, SLC5A9, SLC60A1, SLC60A2, SLC61A1, SLC66A1, SLC66A1LP, SLC66A2, SLC66A3, SLC67A1, SLC67A2, SLC68A1, SLC6A1, SLC6A11, SLC6A12, SLC6A13, SLC6A15,
SLC6A17, SLC6A19, SLC6A20, SLC6A3, SLC6A4, SLC6A6, SLC6A7, SLC6A8, SLC6A9, SLC71A1, SLC71A2, SLC71A3P, SLC75A1, SLC7A1, SLC7A10, SLC7A11, SLC7A2, SLC7A4, SLC7A5, SLC7A6, SLC7A6OS, SLC7A7, SLC7A8, SLC7A9, SLC8A2,
SLC8A3, SLC8B1, SLC9A1, SLC9A2, SLC9A3, SLC9A4, SLC9A5, SLC9A6, SLC9A7, SLC9A8, SLC9A9, SLC9B1, SLC9B2, SLC9C2, SLC9D1, SLCO2A1, SLCO2B1, SLCO3A1, SLCO4A1, SLCO4C1, SLCO5A1, SLF1, SLF2, SLFN11, SLFN12,
SLFN12L, SLFN13, SLFN14, SLFN5, SLFNL1, SLIRP, SLIRP-OT1, SLIT1, SLIT2, SLIT3, SLITRK5, SLK, SLMAP, SLPI, SLTM, SLU7, SLURP1, SLX4, SLX4IP, SLX9, SMAD1, SMAD2, SMAD3, SMAD4, SMAD5,
SMAD6, SMAD7, SMAGP, SMAP1, SMAP2, SMARCA1, SMARCA2, SMARCA4, SMARCA5, SMARCAD1, SMARCAL1, SMARCB1, SMARCC1, SMARCC2, SMARCD1, SMARCD2, SMARCD3, SMARCE1, SMC1A, SMC1B, SMC2, SMC3, SMC4, SMC5, SMC6,
SMCHD1, SMCO4, SMCR8, SMDT1, SMG1, SMG5, SMG6, SMG7, SMG8, SMG9, SMIM1, SMIM10, SMIM10L1, SMIM10L2A, SMIM10L2B, SMIM12, SMIM13, SMIM14, SMIM15, SMIM19, SMIM20, SMIM22, SMIM24, SMIM26, SMIM28,
SMIM29, SMIM30, SMIM31, SMIM35, SMIM36, SMIM39, SMIM5, SMIM7, SMIM8, SMKR1, SMLR1, SMN1, SMNDC1, SMO, SMOC1, SMOX, SMPD1, SMPD2, SMPD3, SMPD4, SMPDL3A, SMPDL3B, SMS, SMTN, SMU1,
SMUG1, SMURF1, SMURF2, SMYD2, SMYD3, SMYD4, SMYD5, SNAI1, SNAI2, SNAI3, SNAP23, SNAP25, SNAP29, SNAP47, SNAPC1, SNAPC2, SNAPC3, SNAPC4, SNAPC5, SNAPIN, SNCA, SNCAIP, SNCB, SND1, SNED1,
SNF8, SNIP1, SNORC, SNPH, SNRK, SNRNP200, SNRNP25, SNRNP27, SNRNP35, SNRNP40, SNRNP48, SNRNP70, SNRPA, SNRPA1, SNRPB, SNRPB2, SNRPC, SNRPD1, SNRPD2, SNRPD3, SNRPE, SNRPF, SNRPG, SNRPN, SNTA1,
SNTB1, SNTB2, SNTG1, SNTG2, SNU13, SNUPN, SNURF, SNW1, SNX1, SNX10, SNX11, SNX12, SNX13, SNX14, SNX15, SNX16, SNX17, SNX18, SNX19, SNX2, SNX20, SNX21, SNX22, SNX24, SNX25,
SNX27, SNX29, SNX3, SNX30, SNX31, SNX32, SNX33, SNX4, SNX5, SNX6, SNX7, SNX8, SNX9, SOAT1, SOAT2, SOBP, SOCS1, SOCS2, SOCS3, SOCS4, SOCS5, SOCS6, SOCS7, SOD1, SOD2,
SOHLH1, SOHLH2, SON, SORBS1, SORBS2, SORBS3, SORCS2, SORCS3, SORD, SORL1, SORT1, SOS1, SOS2, SOST, SOWAHB, SOWAHC, SOWAHD, SOX1, SOX11, SOX12, SOX13, SOX14, SOX15, SOX17, SOX18,
SOX2, SOX21, SOX3, SOX6, SOX7, SOX8, SOX9, SP1, SP100, SP110, SP140, SP140L, SP2, SP3, SP4, SP5, SP6, SP7, SP8, SP9, SPA17, SPAAR, SPACA1, SPACA3, SPACA4,
SPACA5, SPACA6, SPACDR, SPAG1, SPAG16, SPAG4, SPAG5, SPAG6, SPAG7, SPAG8, SPAG9, SPARC, SPARCL1, SPART, SPAST, SPATA1, SPATA12, SPATA13, SPATA17, SPATA19, SPATA2, SPATA20, SPATA24, SPATA2L, SPATA3,
SPATA32, SPATA33, SPATA4, SPATA6, SPATA6L, SPATA7, SPATA9, SPATC1, SPATC1L, SPATS1, SPATS2, SPATS2L, SPC24, SPC25, SPCS1, SPCS2, SPCS3, SPDEF, SPDL1, SPDYC, SPECC1, SPECC1L, SPEF1, SPEF2, SPEG,
SPEN, SPESP1, SPG11, SPG21, SPG7, SPHK1, SPHK2, SPI1, SPIB, SPIC, SPICE1, SPIDR, SPIN1, SPIN2B, SPIN3, SPIN4, SPINDOC, SPINK2, SPINK4, SPINT1, SPINT2, SPIRE1, SPIRE2, SPMAP2, SPMIP3,
SPMIP4, SPMIP6, SPMIP8, SPN, SPNS1, SPNS2, SPNS3, SPOCD1, SPOCK1, SPOCK2, SPON1, SPON2, SPOP, SPOPL, SPOUT1, SPP1, SPPL2A, SPPL2B, SPPL3, SPR, SPRED1, SPRED2, SPRED3, SPRING, SPRR2A,
SPRR2D, SPRR2G, SPRTN, SPRY1, SPRY2, SPRY3, SPRY4, SPRYD3, SPRYD4, SPRYD7, SPSB1, SPSB2, SPSB3, SPSB4, SPTAN1, SPTB, SPTBN1, SPTBN4, SPTBN5, SPTLC1, SPTLC2, SPTSSA, SPTSSB, SPTY2D1, SPX,
SQLE, SQOR, SQSTM1, SRA1, SRARP, SRBD1, SRC, SRCAP, SRCIN1, SRD5A1, SRD5A3, SREBF1, SREBF2, SREK1, SREK1IP1, SRF, SRFBP1, SRGAP1, SRGAP2, SRGAP2C, SRGAP3, SRGN, SRI, SRM, SRMS

Transcription factor: GABPA (GA binding protein transcription factor subunit alpha)
